response to radiation
Homo sapiens, miEAA, miRPathDB GO Biological process mature

microRNAs (47):
hsa-let-7c-3p, hsa-let-7c-5p, hsa-miR-100-5p, hsa-miR-101-3p, hsa-miR-107, hsa-miR-124-3p, hsa-miR-125a-5p, hsa-miR-125b-5p, hsa-miR-126-3p, hsa-miR-133b, hsa-miR-138-5p, hsa-miR-143-3p, hsa-miR-146a-5p, hsa-miR-155-5p, hsa-miR-182-5p, hsa-miR-184, hsa-miR-192-5p, hsa-miR-193b-3p, hsa-miR-196b-5p, hsa-miR-199a-5p, hsa-miR-19a-3p, hsa-miR-19b-3p, hsa-miR-21-5p, hsa-miR-215-5p, hsa-miR-221-3p,
hsa-miR-223-3p, hsa-miR-26a-5p, hsa-miR-27a-3p, hsa-miR-29a-3p, hsa-miR-29b-1-5p, hsa-miR-29b-3p, hsa-miR-29c-3p, hsa-miR-34a-3p, hsa-miR-34a-5p, hsa-miR-451a, hsa-miR-490-5p, hsa-miR-494-3p, hsa-miR-543, hsa-miR-548at-5p, hsa-miR-582-5p, hsa-miR-583, hsa-miR-625-3p, hsa-miR-663a, hsa-miR-708-5p, hsa-miR-892b, hsa-miR-92a-1-5p, hsa-miR-96-5p
